# plus-end-directed vesicle transport along microtubule (GO:0072383)

Organism: Mus musculus
Source: miEAA, GO Annotations indirect mature

microRNAs (27):
mmu-miR-449b, mmu-miR-3069-5p, mmu-miR-302a-3p, mmu-miR-302d-3p, mmu-miR-1971, mmu-miR-34c-5p, mmu-miR-1981-5p, mmu-miR-294-3p, mmu-miR-30e-5p, mmu-miR-425-5p, mmu-miR-150-5p, mmu-miR-340-5p, mmu-miR-546, mmu-miR-5125, mmu-miR-449a-5p, mmu-miR-34b-5p, mmu-miR-302b-3p, mmu-miR-190a-5p, mmu-miR-5127, mmu-miR-105, mmu-miR-449c-5p, mmu-miR-15a-5p, mmu-miR-295-3p, mmu-miR-667-3p, mmu-miR-34a-5p,
mmu-miR-3110-5p, mmu-miR-291a-3p
